Organism: Mus musculus
Source: miEAA, GO Annotations indirect mature

microRNAs (20):
mmu-miR-1981-5p, mmu-miR-301b-3p, mmu-miR-3470b, mmu-miR-105, mmu-miR-3087-3p, mmu-miR-3113-5p, mmu-miR-150-5p, mmu-miR-687, mmu-miR-294-3p, mmu-miR-302d-3p, mmu-miR-1971, mmu-miR-3110-5p, mmu-miR-7b-5p, mmu-miR-302b-3p, mmu-miR-5127, mmu-miR-5125, mmu-miR-302a-3p, mmu-miR-291a-3p, mmu-miR-19b-3p, mmu-miR-295-3p

microRNA set: positive regulation of anoikis (GO:2000210)
